Organism: Homo sapiens
Source: Harmonizome dataset GO Molecular Function Annotations 2015
Set type: molecular function

Genes (51):
ARL2, RRAS, RAB5C, PRPS2, SUCLG2, RAB17, RAB3B, ARL3, RALA, RAB2A, RAB40C, GEM, RAB21, PCK1, ARL8B, RAP2B, RAB8A, RAB7A, RAB9A, RAB14, RAB27A, RAB35, RAB31, RAB5A, TRIM23,
RAP2C, RAB4A, RALB, RRAGC, RAB27B, RAB5B, RAB12, EIF2B1, RAB8B, RAP1B, MIEF1, RAB18, RAB9B, RHOB, RAN, RHEB, RAB22A, RERG, KRAS, SRP54, SUCLG1, RAB11B, RAB10, RAB28, SEPTIN12,
GNAT1

Gene list: gdp binding
Interacting selectively and non-covalently with GDP, guanosine 5'-diphosphate. (Gene Ontology, GO_0019003)
Link: http://amigo.geneontology.org/amigo/term/GO:0019003
